PMC6238411-LSA-2018-00171 TableS4.xlsx-Sheet1-Genes Down Regulated In LATS1L Tumors
Homo sapiens, Enrichr library Rummagene signatures

Study: PMC6238411
Set type: gene sets mined from supplementary tables of open-access papers
Resource: https://rummagene.com/

Labelled down (29):
AGR2, AGR3, ATRNL1, BMPR1B, CA12, CEACAM1, CEACAM5, CEACAM6, CEACAM7, DCDC2, ELOVL2, FSIP1, GFRA1, GRIK3, KLHDC7A, PSG1, PSG3, PSG4, PSG6, PSG7, PSG8, PSG9, SCUBE2, SLC39A6, SYT9,
SYTL5, TBC1D9, THSD4, TOX3
